# IRR (insulin receptor related receptor)

Organism: Homo sapiens
Source: KEA3, NetworKIN library
Content: substrates predicted by NetworKIN

Predicted substrates (15):
PIK3R3, SOS1, PIK3CD, PIK3R1, SOS2, INSR, PIK3CA, IGF2, PIK3CB, PDGFD, GRB2, PIK3R2, EGF, PIK3CG, NOS3
